# GOBP_PHOSPHORYLATION

Organism: Mus musculus
Source: MSigDB 2026.2.Mm, GO biological process

phosphorylation

Members (1135):
Epha7 Ip6k3 Higd1a Sgk1 Smpd3 Prkaa2 Stil Fzd5 Grk3 Asb3 Hsf1 Fer Tlk2 Mapkapk2 Cdkn2c Cdon Dgkd Aida Cdkn2a Ucn Bdkrb2 Prkaa1 Map3k13 Igf1 Shb
Flt4 Ngf Stat4 Tbk1 Prkaca Itgb2l Cln3 Alk Ooep Cav1 Clip3 Phka1 Arrb1 Fyn Ccny Gab1 Fem1a Sfrp1 Pde4d Srcin1 C3 Ghr Dyrk3 Pdk1 Cntn1
Taok1 Lck Mertk Jak2 Insrr Dapk3 Ighm Rbl1 Tsacc Grk2 Cdkn1b Riok2 Angpt1 Ksr1 Erbb2 Ibtk Sh2d1b2 Hmgcr Mst1 Dgkb Fgr Wnt5a Rps6ka4 Sfrp2 Tmed2
Ccne1 Hipk4 Kras Tspyl2 Rgn Plk2 Mt3 Lrrk1 Stox1 Smtnl1 Map3k2 Firrm Cenpe Slfn1 Rps6kb1 Nek7 Hspa4 Fzd8 Ulk2 Gpr39 Kirrel2 Thbs1 Atxn7 Uhmk1 Gfra2
Fcer1a Fn1 Sbk1 Wnt1 Pdk4 Ppp1r15a Bard1 Ldb1 Incenp Pdgfra Ndp Ppme1 Ccnb1 Fgf7 Kirrel1 Ephb1 Rho Insm1 Atr Cdkn1a Prkdc Col6a1 L1cam Zap70 Tssk6
Tpd52l1 Wdr24 Mapk13 Cdk2ap1 Syk Nim1k Gsk3a Tbx1 Cdk5r1 Smad2 Il12rb2 Dag1 Hk1 Anxa2 Tab2 Isl1 Mapk3 Prkd2 Il1b Socs4 Kctd20 Rack1 Aurka Raf1 Mast1
Mir1896 Cnot9 Dvl1 Tada2a Cdk10 Myo3a Calca Pkib Tgfbr2 Cadm1 Slc11a1 Chuk Nek2 Phkg2 Drd1 Morc3 Iqgap1 Pikfyve Ttbk2 Tigar Lrrk2 Hnf1a Mapk8ip1 Ptgis Tlr6
Tnfrsf4 Traf4 Il31ra Fbln1 Cdc42 Dguok Mark1 Blm Il13ra1 Cdk9 Zfp622 Thpo Spink1 Rps6ka1 Nuak2 Umod Camk1 Agk Hspa8 Ror2 Ager Prr5l Gp6 Ikbkb Srpx2
Ntrk2 Cnot7 Sfn Coq8a Ripk1 Magi3 Mknk2 Prkg2 Acvr2a Ptprc Chek1 Dvl2 Pdgfd Edn1 Abi2 Map3k20 App Map3k4 Comt Ropn1l Tcl1 Rock2 Notch2 Camk2d Stk25
Rbks Lmo4 Cab39 Map3k11 Bccip Tirap Zfp418 Cdc42bpb Vldlr Trp73 Rps6ka5 Pik3r1 Fes Csf1r Hgs Agt Tgfa Cdk5rap2 Rapgef3 Map3k7 Tmem102 Bmp4 Ncam1 Stradb Ccn2
Mapk8 Ctf1 Cops8 Socs5 Ankrd54 Eif2ak2 Ehd4 Rabgef1 Nherf1 Hsph1 Plxnb2 Il15 Phka2 Wee1 Mif Dclk3 Il1rn Nras Dgka Slit2 Epm2a Phip Dusp6 Phkb Midn
Unc119 Slk Clk1 Brsk2 Spatc1l Itgb3 Obscn Rps6kb2 Adarb1 Prkn Map2k1 Irak1 Rptor Rac1 Trib2 Hbb-bs Araf P2rx7 Prkcg Bcl2 C9orf72 Bdnf Jak1 Sik1 Csnk2a1
Gusb Csk Fndc1 Ppp2r5d Rps23rg1 Nlrc5 Vegfc Map2k7 Ptpn5 Clec7a Prkacb Xbp1 2610042L04Rik Nox4 Pecam1 Ttc36 Ptk6 Fcsk Src Ccdc88a Csnk1e Birc3 Mob1b Mettl13 Dgke
Abi1 Rara Cdc42bpg Ptpn13 Fabp4 Mark4 Bank1 Limk1 Zfyve28 Ulk3 Mapk10 Stk33 Tead1 Cdk5rap3 Eef2k Bax Csnk1a1 Pim3 Ptpra Lats1 Gck Ang Tspan9 Prkca Fzd4
Galk2 Gpr180 Stk31 Birc5 Nop53 Dyrk1b Itpkb Cdc42bpa Stk39 Bcar3 Mcm7 Mapk7 Ctnnd1 Rhoa Mapk11 Ulk1 Dscam Dmpk Nf2 Map3k1 Ptk2 Ttk Bmp7 Srpk2 Hunk
Grm5 Peak1 Arl2bp Pask Plpp3 Osm Pdgfa Egfr Tardbp Cripto Mir409 Sptbn4 Cdk12 Ddrgk1 Stk4 Mast2 Prkd1 Axin2 Dbndd2 Ctdspl Zeb2 Gsk3b Fbh1 Mir26a-1 Map2k4
Slamf8 Melk Ark2n Il12rb1 Pank3 Mapk12 Kcnq3 Gadd45g Sfrp5 Fshr Clk4 St3gal1 Ikbke Rgma Rap1a Prkg1 Sez6l Ripk2 Hipk3 Ednra Ang4 Pick1 Il18 Prkci Lox
Pin1 Tgfb1 Dgkh Dab2 Braf Brd4 Csnk1g1 Psmd10 Prkra Trpc5 Mapk8ip3 Wnt9b Ogt Met Wnk2 Adar Tlr1 Mapkap1 Ptpn4 Spry1 Prpsap1 Fgd4 Prkar1a Sesn2 Il5
Hrg Lime1 Ip6k2 Il3 Fgf18 Stk3 Prkcd Cd109 Mapk9 Srpk1 Il9r Tlr7 Epsti1 Ang5 Odam Blk Dgki Spag9 Thbs4 Ctdsp2 Clk2 Map2k3 Nek4 Nrp1 Gadd45b
Pxn Hnf4a Camkk2 Tnfrsf18 Rb1cc1 Itgb1 Ereg Mapk1 Ang6 Pkig Cdk4 Dab1 Fgf10 Dgkg Reln Eif4g3 Mapkapk5 Nek1 Cops2 Fmr1 Lonp1 Adcy8 Prkch Pebp1 Mmd2
Slc1a1 Ntrk1 Hspa2 Ctdsp1 Bmp2 Cxcr2 Nhlrc1 Cdc6 Ugt1a1 Apln Rorc Cacul1 Nuak1 Deptor Tkfc Stat5a Jak3 Ins2 Cimap3 Arr3 Flt3 Grk4 Mark2 Tiam1 Cdk7
Prkar1b Tlk1 Grk1 Glmn Fgfr1 Pdk2 Camk2g Nup62 Agtr1a Mark3 Map2k5 Glyctk Lep Stk26 Ptger3 Trim6 Mknk1 Epha3 Maml1 Gprc5b Cd300a Myo3b Dok7 Camk1g Strada
Yes1 Dapk2 Pik3r6 Hipk1 Vegfa Prkcb Abl2 Smad9 Adcy10 Csf1 Cck Wnk3 Sash1 Dgkz Tpx2 Rictor Ptpn22 Prkar2a Rspo1 Eif2ak1 Prkcz Itln1 Bak1 Mtor Daxx
Dusp12 Tada3 Htatip2 Vrk1 Nlk Pla2g6 Sema7a Pim2 Vps25 Pik3cg Inppl1 Mir423 Ppp3cb Apc Mas1 Kitl Cib1 Pik3c3 Prkce Hcst Eif2ak3 Tnf Cox11 Eef1a2 Drd5
Inca1 Dynll1 Phactr1 Creb1 Limch1 Atg14 Samsn1 Pink1 Rap2b Rps6ka2 Cilk1 Hdac6 Pskh1 Cdk5rap1 Cd2ap Usp25 Icam1 Hdac3 Cspg4 Hbegf Dclk2 Ppp1r9b Hipk2 Prr5 Spry2
Sox9 Rtraf Runx3 Gadd45a Pkia Akap13 Itpripl1 Agap2 Iqgap3 Aatk Ifnar1 Dclk1 Stk16 Igf1r Cactin Htr2a Il34 Ppp5c Mapk6 Akt2 Mob2 Jun Hes1 Map3k10 Npm1
Ifng Spdya Mmd Pik3ca Tssk2 Trim24 Mylk2 Ppp1r15b Ilf3 Adm2 Vangl2 Wdfy2 Trpt1 Ankle2 Pycard Trp53rkb Tssk4 Irak3 Map3k3 Map4k4 Chrna7 Nprl2 Haspin Pdgfc Sez6
Ralbp1 Pibf1 Hmgb1 Cxcr4 Parp14 Lif Il6 Ppp2r3c Pten Fam20a Ppp4c Nek3 Spn Kndc1 Ptk2b Nolc1 Limk2 Fgd2 Adipor2 Il2 Nptn Akt1 Fgf8 Reg3b Emp2
Sphk1 Coro1c Csnk1g2 Cav3 Als2 Il7 Chga Ptprj Insr Ppargc1a Nsd1 Aurkb Bcr Bdkrb1 Pak1 Pcp4 Ube2k Lmtk2 Ppia Ppm1e Crebl2 Hspa9 Mfsd8 Lats2 Blvra
Tm9sf5 Hsp90ab1 Ywhaz Ggnbp2 Pdcd10 Tek Hus1 Gper1 Il22 Rad51 Map2k6 Grb10 Acp4 Btk Fbxo7 Ltf Card14 Pdcd4 Prkcq Map3k5 Sirt2 Adnp Dmtn Il22ra2 Ighe
Il13 Sez6l2 Il11 Zfp91 Chp1 Ltk Ropn1 Hgf Wnk4 Ccnt1 Plk1 Vegfb Ang2 Epo Smok2b Mcemp1 Tyro3 Dyrk1a Thy1 Pik3r5 Capzb Rbl2 Map2k2 Ptpn6 Cnksr3
Gimap6 Ccnd1 Musk Eng Bag1 Fkbp8 Txk Srpk3 Tesk2 Brsk1 Cep85 Ndufs4 Ajuba Pard6a Fam20c Stk38l Wnt3a Flt3l Cd3e Pkn2 Mst1r Il4ra Gnptab Sqstm1 Saa3
Mlst8 Cdc25b Clk3 Limd1 Rgs14 Rock1 Cryaa Prkx Csnk1g3 Aak1 Itgb2 Map4k3 Zfp592 Cadm4 Fam3c Ptpn1 Nod2 Csnk2a2 Cntf Sema4d Pomk Traf2 Adcyap1 Klhl31 Tlr8
Cd6 Phkg1 Tnik Ppp2ca Impact Snrk Ep300 Erc1 Fech Abi3 Fgf2 Pard3 Galk1 Gjc2 Ern1 Ikbip Smad5 Spry4 Mcph1 Gstp1 Smad1 Efemp1 Tlr4 Dapk1 Map3k12
Etaa1 Srms Pak2 Sdcbp Cd24a Oxsr1 Lrrn3 Ddr2 Fgfr4 Gnptg Garem1 Tsg101 Fgf1 Snx9 Csnk1d Invs Fgf15 Plaur Klhl3 Pkd1 Cad Gstp2 Irs1 Mapk15 Camk2a
Dyrk2 Pdgfb Nppa Tnk1 Tom1l1 Gprc5a Tsc1 Aurkc Gnas Arrb2 Plec Ccnyl1 Ptprz1 Camkk1 Irgm1 Taok3 Rapgef2 Rassf2 Fastk Peli2 Vrk2 Rasgrp1 Egf Tollip Map4k2
Etnk2 Igtp Maged1 Smyd3 Nek10 Lyn Senp2 Cdk2 Ros1 Ptpn2 Ilk Fggy Prlr Zc3h12a Bag4 C1qtnf9 Rad17 Axin1 Atxn1 Trim28 Mad2l2 Pdk3 Khdc3 Map3k9 Pax6
Cdk5r2 Akap5 Niban1 Nrg1 Rap2c Nedd9 Pck1 Trib1 Nf1 Mak Fgfr2 Prdx3 Aif1 Atf2 Tnk2 Dusp7 Sdc4 Nrbf2 Fgfr3 Dgkq Grk5 Guk1 Fiz1 Stk24 Cdca8
Apoa1 Tgfbr1 Card10 Areg Elp1 Ret Cass4 Lilra5 Prom2 Epha8 Kdm4d Smg1 Chek2 Atm Zzef1 Prkrip1 Taf7 Kat2b Parp9 Large1 Rarres2 Zbed3 Adipoq Reg1 Tnfsf18
Mast3 Il9 Wnk1 Spdye4a Dlg1 Gskip Cdk5 Nnt Brat1 Il24 Crh Ddr1 Kif14 Men1 Ubash3b Kcnq2 Stk11 Fzd1 Ercc6 Chrna3 Wdr59 Ephb2 Wee2 Tfap4 Camk4
Inpp5k Tnfrsf14 Inhba Lrp8 Tab1 Faxdc2 Kdr Map4k1 Cep43 Trib3 Trim65 Celsr3 Pbk Eif2ak4 Dusp10 Aktip Dstyk Uvrag Gbp4 Dnajc3 Il4 Adora2a Cbl Igfbp3 Ednrb
Psen2 Pak3 Sik3 Dhx34 Ldb2 Arhgef2 Psen1 Stat2 Hck Inpp5j Stk38 Sh2d1b1 Akt1s1 Eif2a Syap1 Mir26b Sirt1 Paqr3 Ect2 Eif2s1 Cd80 Casp3 Ripk3 Hnrnpu Pkn1
Gas6 Mir301 Mydgf Jtb Hpx Traf3ip1 Abl1 Mmp9 Socs1 Chmp6 Smg8 Pim1 Hk2 Stk17b Prrt1 Arhgef5 Ceacam1 Angpt4 Hspb1 Zgpat Rsrc1 Mllt1 Ppp2r5b Mir875 Cemip
Itk Tsc2 Nek11 Trpc6 Camp Ern2 Mink1 Nek6 Tlr9 Prkar2b Ezh2 Mir26a-2 Stk10 Trpm7 Cdk1 Tnks Irgm2 Il21 C1qtnf4 Grk6 Hmga2 Sh3bp5 Traf6 Dtnbp1 Il12a
Mapk14 Akt3 Errfi1 Pkdcc Flt1 Camk2b Acvr1b Drd2 Pfkfb1 Mrnip Rb1 Bcl10 Fgf4 Cd4 Phlpp1 Mstn Erbb4 Plk4 Rap2a Cmtm7 Map3k6 Cfl1 Ncl Pdgfrb Shpk
Prl3d1 Gckr Socs3 Kit Pdcl3 Itgb1bp1 Dnaja1 Sik2 Fzd7 Map3k14

Exact source: GO:0016310
